# mitochondrial respiratory chain complex assembly

Organism: Homo sapiens
Source: Gene Ontology annotations
Aspect: biological process
Evidence codes: IBA biological aspect of ancestor; IEA electronic annotation; IMP mutant phenotype; ISS sequence or structural similarity

The aggregation, arrangement and bonding together of a set of components to form a mitochondrial respiratory chain complex or between respiratory chain complexes to form high-order structures.

Genes annotated directly (4):
- AIFM1 (apoptosis inducing factor mitochondria associated 1): involved in, IMP PMID:26004228
- CHCHD4 (coiled-coil-helix-coiled-coil-helix domain containing 4): involved in, IMP PMID:26004228; IEA
- CHCHD7 (coiled-coil-helix-coiled-coil-helix domain containing 7): involved in, IBA
- OMA1 (OMA1 zinc metallopeptidase): involved in, ISS; IEA

Further genes annotated to more specific terms (96):
- ACAD9 (acyl-CoA dehydrogenase family member 9)
- ATP23 (ATP23 metallopeptidase and ATP synthase assembly factor homolog)
- ATP5F1D (ATP synthase F1 subunit delta)
- ATPAF1 (ATP synthase mitochondrial F1 complex assembly factor 1)
- ATPAF2 (ATP synthase mitochondrial F1 complex assembly factor 2)
- BCS1L (BCS1 ubiquinol-cytochrome c reductase complex chaperone)
- CEP89 (centrosomal protein 89)
- CMC1 (C-X9-C motif containing 1)
- COA1 (cytochrome c oxidase assembly factor 1)
- COA3 (cytochrome c oxidase assembly factor 3)
- COA4 (cytochrome c oxidase assembly factor 4 homolog)
- COA5 (cytochrome c oxidase assembly factor 5)
- COA6 (cytochrome c oxidase assembly factor 6)
- COA7 (cytochrome c oxidase assembly factor 7)
- COA8 (cytochrome c oxidase assembly factor 8)
- COX11 (cytochrome c oxidase copper chaperone COX11)
- COX14 (cytochrome c oxidase assembly factor COX14)
- COX16 (cytochrome c oxidase assembly factor COX16)
- COX17 (cytochrome c oxidase copper chaperone COX17)
- COX18 (cytochrome c oxidase assembly factor COX18)
- COX19 (cytochrome c oxidase assembly factor COX19)
- COX20 (cytochrome c oxidase assembly factor COX20)
- COX7A1 (cytochrome c oxidase subunit 7A1)
- COX7A2L (cytochrome c oxidase subunit 7A2 like)
- DMAC1 (distal membrane arm assembly component 1)
- DMAC2 (distal membrane arm assembly component 2)
- ECSIT (ECSIT signaling integrator)
- FASTKD3 (FASTK mitochondrial RNA regulator 3)
- FMC1 (formation of mitochondrial complex V assembly factor 1)
- FOXRED1 (FAD dependent oxidoreductase domain containing 1)
- FXN (frataxin)
- HIGD1A (HIG1 hypoxia inducible domain family member 1A)
- HIGD1B (HIG1 hypoxia inducible domain family member 1B)
- HIGD1C (HIG1 hypoxia inducible domain family member 1C)
- HIGD2A (HIG1 hypoxia inducible domain family member 2A)
- HIGD2B (HIG1 hypoxia inducible domain family member 2B)
- LYRM2 (LYR motif containing 2)
- LYRM7 (LYR motif containing 7)
- MIEF1 (mitochondrial elongation factor 1)
- MT-ND1 (mitochondrially encoded NADH dehydrogenase 1)
- MT-ND2 (mitochondrially encoded NADH dehydrogenase 2)
- MT-ND4 (mitochondrially encoded NADH dehydrogenase 4)
- MT-ND5 (mitochondrially encoded NADH dehydrogenase 5)
- MT-ND6 (mitochondrially encoded NADH dehydrogenase 6)
- MTLN (mitoregulin)
- NDUFA13 (NADH:ubiquinone oxidoreductase subunit A13)
- NDUFA6 (NADH:ubiquinone oxidoreductase subunit A6)
- NDUFAF1 (NADH:ubiquinone oxidoreductase complex assembly factor 1)
- NDUFAF2 (NADH:ubiquinone oxidoreductase complex assembly factor 2)
- NDUFAF3 (NADH:ubiquinone oxidoreductase complex assembly factor 3)
- NDUFAF4 (NADH:ubiquinone oxidoreductase complex assembly factor 4)
- NDUFAF5 (NADH:ubiquinone oxidoreductase complex assembly factor 5)
- NDUFAF6 (NADH:ubiquinone oxidoreductase complex assembly factor 6)
- NDUFAF7 (NADH:ubiquinone oxidoreductase complex assembly factor 7)
- NDUFAF8 (NADH:ubiquinone oxidoreductase complex assembly factor 8)
- NDUFC2 (NADH:ubiquinone oxidoreductase subunit C2)
- NDUFS1 (NADH:ubiquinone oxidoreductase core subunit S1)
- NDUFS2 (NADH:ubiquinone oxidoreductase core subunit S2)
- NDUFS3 (NADH:ubiquinone oxidoreductase core subunit S3)
- NDUFS4 (NADH:ubiquinone oxidoreductase subunit S4)
- NDUFS5 (NADH:ubiquinone oxidoreductase subunit S5)
- NDUFS7 (NADH:ubiquinone oxidoreductase core subunit S7)
- NDUFS8 (NADH:ubiquinone oxidoreductase core subunit S8)
- NUBPL (NUBP iron-sulfur cluster assembly factor, mitochondrial)
- OCIAD2 (OCIA domain containing 2)
- OXA1L (OXA1L mitochondrial inner membrane insertase)
- PET100 (PET100 cytochrome c oxidase chaperone)
- PET117 (PET117 cytochrome c oxidase chaperone)
- PNKD (PNKD metallo-beta-lactamase domain containing)
- RAB5IF (RAB5 interacting factor)
- SCO1 (synthesis of cytochrome C oxidase 1)
- SCO2 (synthesis of cytochrome C oxidase 2)
- SDHAF1 (succinate dehydrogenase complex assembly factor 1)
- SDHAF2 (succinate dehydrogenase complex assembly factor 2)
- SDHAF3 (succinate dehydrogenase complex assembly factor 3)
- SDHAF4 (succinate dehydrogenase complex assembly factor 4)
- SLC25A33 (solute carrier family 25 member 33)
- SMIM20 (small integral membrane protein 20)
- STMP1 (short transmembrane mitochondrial protein 1)
- SURF1 (SURF1 cytochrome c oxidase assembly factor)
- TIMM21 (translocase of inner mitochondrial membrane 21)
- TIMMDC1 (translocase of inner mitochondrial membrane domain containing 1)
- TMEM126A (transmembrane protein 126A)
- TMEM126B (transmembrane protein 126B)
- TMEM186 (transmembrane protein 186)
- TMEM223 (transmembrane protein 223)
- TMEM242 (transmembrane protein 242)
- TMEM70 (transmembrane protein 70)
- TTC19 (tetratricopeptide repeat domain 19)
- UQCC1 (ubiquinol-cytochrome c reductase complex assembly factor 1)
- UQCC2 (ubiquinol-cytochrome c reductase complex assembly factor 2)
- UQCC3 (ubiquinol-cytochrome c reductase complex assembly factor 3)
- UQCC4 (ubiquinol-cytochrome c reductase complex assembly factor 4)
- UQCC5 (ubiquinol-cytochrome c reductase complex assembly factor 5)
- UQCC6 (ubiquinol-cytochrome c reductase complex assembly factor 6)
- UQCRFS1 (ubiquinol-cytochrome c reductase, Rieske iron-sulfur polypeptide 1)

Identifier: GO:0033108
Parent terms: is a protein-containing complex assembly; part of mitochondrion organization
Child terms with annotated genes: mitochondrial respiratory chain complex I assembly (40); mitochondrial proton-transporting ATP synthase complex assembly (8); mitochondrial respiratory chain complex IV assembly (30); mitochondrial respiratory chain complex III assembly (14); mitochondrial respiratory chain complex II assembly (4); mitochondrial respirasome assembly (10)
